Intervertebral disc disorder
Homo sapiens, DisGeNET, all sources

UMLS: C0158252
Class: Disease or Syndrome

Score 0.3 or more (6):
COL9A2, COL9A3, COL11A1, THBS2, CILP, ASPN

Score 0.1 to 0.3 (5):
HIF1A, CCR2, ACAN, IL1B, TNF

Score below 0.1, mostly text-mined (177):
GDF5 IL6 PIK3CA PIK3CB PIK3CD PIK3CG VDR ADAMTS5 SIRT1 HOTAIR BMP2 IL1A MMP2 MMP13 NFE2L2 TNFSF10 PRPF31 MIR222 MIR34A BCL2 CASP3 CTNNB1 GABPA IL17A TIMP1
TRP-TGG3-1 TRPC3 ADAMTS4 YAP1 SIRT6 TUG1 MIR125A MIR127 MIR132 MIR146A MIR155 HCG18 MIR494 ACTB ATIC BAK1 CALCR CDK2 CDKN1B COL1A1 COL2A1 CRK MAPK14 CTLA4 DCN
DCT EEF2 ELAVL2 ERCC1 FGF14 FOXF1 FOXO1 FN1 MTOR GRB10 HMGB1 HSPA1A IAPP IFNG IGF1 IGFBP5 JUN KRT8 LIF MMP1 MMP14 NEFL NOVA1 P2RX7 PKD1
POLE MAPK1 MAPK3 HTRA1 PTEN RANBP2 RELA RENBP RMRP CCL3 SUMO2 SOX9 SPARC SYT1 TIMP3 TNFAIP6 TP53 TRAF6 TRP-AGG2-6 UBC VEGFA AIMP2 RASSF7 CUL4B CUL4A
SPHK1 MSC ADIPOQ GRAP2 ATG5 ADAMTS3 ADAMTS1 DGCR2 NAMPT AHSA1 NFAT5 LILRB1 KCNQ1OT1 FAF1 FSTL1 MMRN1 SIRT2 NCDN SNHG1 RNF19A POLDIP2 NAAA PDCD4 SGSM3 NOX4
TREM2 DDIT4 CSGALNACT1 ANGPTL8 SEMA6A GAS5 GORASP1 WNK1 FTO GPT2 CACUL1 ARID2 LINC00641 PGP STPG4 CELIAC2 MIR130B MIR141 MIR143 MIR145 MIR148A MIR149 MIR150 MIR154 MIR15A
MIR15B MIR17 MIR193A MIR20A MIR206 MIR21 MIR221 MIR27A MIR29A MIR30D MIR31 MIR96 MIR326 MIR328 MIR486-1 MIR573 MIR589 MIR625 MIR640 KRT8P3 OIP5-AS1 LINC00917 MIR665 IQANK1 MIR3150A
LINC00958 UGDH-AS1
